NCI-H660
Homo sapiens, Harmonizome dataset COSMIC Cell Line Gene Mutation Profiles

Homo sapiens (human) lung; small cell lung cancer cell line, extrapulmonary origin; established from a 63 years adult caucasian male. Morphology: epithelial; cell type: neuroendocrine; Tumor stage E; derived from metastatic site: lymph node. (BRENDA Tissue and Enzyme Source Ontology, BTO_0001970)

Set type: cell line
Association: gene-cell line associations by mutation of gene in cell line
Measurement: gene mutation by data aggregation

Genes (392):
EBF1, NINL, CT47B1, ADARB1, WDR1, IL22RA2, SLC25A13, MATN4, GYS1, GRIP1, PCLO, TMEM67, EGFR, MLH1, KRTAP20-2, ZNF99, LCN8, LILRB1, AK8, ARHGEF25, ATP4A, HLA-C, MYO9B, NPAS3, TRPM3,
GALNT17, DNAJB11, KSR1, CPXM2, VPS13B, ZNF808, TYRO3, COL9A3, HAL, CR2, RNF213, RHBG, ABCC10, PRKDC, ATP6V1C2, KCNQ5, MAP3K12, TEX15, KIAA1671, SFTPD, SIK3, SOX10, SPATA2, CAPG, SLC4A2,
GTPBP3, CAPN1, EML1, RAPGEF6, CAMKMT, CLCA4, TARBP1, MAN2B1, PPP2R2B, TRPM5, ADAM7, GYPA, SZT2, DDX49, OTUD7B, PCSK7, JARID2, NAV3, SSC5D, MYO5B, INMT, OBSCN, PNMA1, NBPF14, ROBO3,
ZNF710, AMOTL2, PUF60, FREM3, SLC39A13, GNG11, INSYN2A, NWD1, DNAH12, PDE1C, CAPN8, USP34, ADGRF5, SI, MYOC, AQP5, ERI1, RAVER1, CFAP46, CARD6, CLEC7A, EPB41L1, PELI1, MYCT1, RYR3,
PM20D2, COL9A1, KIR3DL1, DTX2, SLC6A20, ZNF157, TTN, KCNK9, CEP192, ARHGAP26, DNAH6, CAMSAP1, DOCK11, NUP107, NLRP13, CSAD, DNAH10, SPEG, ITGAD, POM121L4P, NOL11, LAMB1, DHRS4L2, KLKB1, AIFM2,
WDR7, ZIK1, NQO2, HGFAC, PIEZO2, INSYN2B, AFAP1, SPEN, CEL, TNKS2, MYO3B, TUBB8, TMUB2, ZNF516, RXFP3, DOCK10, OR8B3, LSG1, CYP17A1, OR7A17, TAF4B, AQR, ASPH, S1PR4, NT5DC3,
ZFP64, BMP4, RGS6, THSD4, DLGAP2, SCNN1G, FBXW2, EPHA2, PCNX3, MYO10, MUC16, FOXL1, HOXB3, ZNF496, TNFRSF8, GCN1, RHOA, SLAMF7, ZFHX4, DDX12P, MTMR7, MACF1, ESYT1, RBM6, CHD9,
PRODH2, CAPS2, MYBBP1A, DPH5, CATSPERT, USP6, AHNAK2, OR3A2, SLAMF1, QRSL1, ABCD3, GATA1, PKD1L3, NID2, ANKRD12, CTTNBP2, KRT4, OR52B6, LPA, PAX1, CHN2, ZDHHC3, DZIP3, RYR2, FRG2C,
PPFIA2, TNXB, SIN3B, SETD2, SPIDR, MRPS5, MAP3K8, TSPAN11, UBE2Z, CYFIP2, TDRD5, HERC1, NOSTRIN, SLC25A47, AMER3, ABCA13, RAB18, GDF2, OTOA, POU3F4, RBM4B, VAV2, FBXO10, BTBD7, TGM1,
GNL2, TRRAP, SLITRK5, B4GALNT3, TG, F2RL3, KCTD3, RAPGEF4, PIGN, ZCCHC2, MUC5B, CPNE6, F9, MUC5AC, MMP13, PPP1R16A, PDXDC1, PDYN, SMARCA5, NAT10, NEDD9, VAX1, AOAH, SLC17A8, ATP10B,
PDE4A, GLB1, SERPING1, ADGRL2, FPR3, TSC1, ZNF852, SCARF1, MYOM1, ZNF354C, RHPN2, NRROS, RIMS2, NTN4, ATP6V0D2, DROSHA, ATF7IP2, NLRC4, HS2ST1, FNIP1, ART4, ITPR3, ZMYM3, SYNE1, SLC45A2,
GLI1, NXNL1, HOXC9, XIRP2, MUC6, FEZF2, CDK18, WDR49, ANKRD35, PAXIP1, B4GALNT4, CCT7, ZNF639, DVL1, ADAMTS2, MTHFD1L, HYDIN, SYNRG, SIL1, CATSPER2, ANKLE1, OR51I1, GBP2, HLA-A, KIF13A,
DCHS1, COL1A2, ROS1, MFSD11, CCDC159, EIF4B, ZNF44, RIPOR2, DIAPH1, ATP2C1, NSMF, HNMT, ATG14, MELTF, CNGA1, PPIP5K2, WASHC2C, LYPLA1, MKNK2, PTPRR, MYO7B, LRRC61, SIPA1L3, LCE1F, PRRC1,
ANXA9, CABLES2, FRG1, VARS2, PPP1R9A, MOAP1, POM121, TENM2, LAMA3, ZC2HC1A, SVIL, F5, ARID4A, ACSL4, KAT6B, HIVEP2, RGS18, LIG4, ADGRD1, SIRT5, PRAM1, OBSL1, AGGF1, LRP1, DAZAP1,
OR10H5, SERPINB1, CYP2S1, BICRA, FRMPD4, EFCAB5, SERPINB12, NLRP1, GRIK4, EML6, PRSS45P, OGFR, ASH1L, KCNN1, CSMD3, NKD2, UNC13A, GALNT9, ALOX15B, NHERF4, MUC4, FRG2B, ZBTB17, FRMD4A, ATP6AP1L,
OR2T33, ARHGEF5, SEZ6L2, SGSH, FAM135B, FCRL1, FBXO21, NOTCH3, ATP8B3, ZSCAN20, KLHL31, FAM170A, COPG1, DYNC2H1, ADCY1, EBF3, HNF1A
